Set: STX1B
Species: Homo sapiens
Database: Harmonizome dataset Pathway Commons Protein-Protein Interactions
Description: syntaxin 1B. The protein encoded by this gene belongs to a family of proteins thought to play a role in the exocytosis of synaptic vesicles. Vesicle exocytosis releases vesicular contents and is important to various cellular functions. For instance, the secretion of transmitters from neurons plays an important role in synaptic transmission. After exocytosis, the membrane and proteins from the vesicle are retrieved from the plasma membrane through the process of endocytosis. Mutations in this gene have been identified as one cause of fever-associated epilepsy syndromes. A possible link between this gene and Parkinson's disease has also been suggested. [provided by RefSeq, Jan 2015] (NCBI Entrez Gene Database, 112755)
Link: http://www.ncbi.nlm.nih.gov/gene/112755
Set type: interacting protein
Association: protein-protein associations from low-throughput or high-throughput protein-protein interaction data
Measurement: association by data aggregation

Genes (76):
FBN2, GPM6A, GNAZ, NDUFS5, RAC1, GNAT2, SLC6A1, GNAI1, UNC13B, VDAC2, LANCL1, CLTC, EPB41L3, NDUFA9, NDUFB9, PLP1, NDUFS3, CNP, NEGR1, VAMP2, DPYSL2, COX5A, COX5B, DIRAS2, THY1,
SIRPA, GNAI3, VDAC3, SYT2, UQCRC1, GFAP, UQCRH, COX6C, CHRM2, STX1A, SLC25A12, STXBP1, HTT, CYC1, NDUFB10, UQCRC2, SEPTIN7, VAMP8, SNAP25, COX6B1, NTM, UBE2L6, GRM2, OPCML, NDUFV1,
GNB2, YWHAG, CHRM4, SNAP23, CA4, UBC, NDUFS1, ALDOC, VDAC1, SYP, GNAO1, TPP1, GRM3, VAMP1, CNTN1, RNF40, NPTN, CD59, GNB1, GNAI2, COX6A1, NSF, NDUFA13, BASP1, PRNP,
VAPB
